Organism: Homo sapiens
Source: Enrichr library Rare Diseases GeneRIF Gene Lists
Set type: genes associated with a disease
Resource: https://www.ncbi.nlm.nih.gov/gene/about-generif

Genes (19):
- ANTXR2 (ANTXR cell adhesion molecule 2)
- ATP6V1B2 (ATPase H+ transporting V1 subunit B2)
- BRAF (B-Raf proto-oncogene, serine/threonine kinase)
- CACNA2D3 (calcium voltage-gated channel auxiliary subunit alpha2delta 3)
- FAM20A (FAM20A golgi associated secretory pathway pseudokinase)
- FGFR3 (fibroblast growth factor receptor 3)
- GINGF3 (gingival fibromatosis, hereditary, 3)
- KCNH1 (potassium voltage-gated channel subfamily H member 1)
- KCNQ1 (potassium voltage-gated channel subfamily Q member 1)
- KRAS (KRas proto-oncogene, GTPase)
- PTPN11 (protein tyrosine phosphatase non-receptor type 11)
- REST (RE1 silencing transcription factor)
- S100A4 (S100 calcium binding protein A4)
- SOS1 (SOS Ras/Rac guanine nucleotide exchange factor 1)
- TGFB1 (transforming growth factor beta 1)
- TGFBR1 (transforming growth factor beta receptor 1)
- TGFBR2 (transforming growth factor beta receptor 2)
- VIM (vimentin)
- WNT5A (Wnt family member 5A)

Set: Gingival fibromatosis 1
